Cell type: Mesenchymal stromal cell, Lymph
Species: Homo sapiens
Database: CellMarker 2.0
Cell Ontology: CL:0000134
Papers: Isolation of mesenchymal stromal cells (MSCs) from human adenoid tissue. Cellular physiology and biochemistry : international journal of experimental cellular physiology, biochemistry, and pharmacology 2013 (PMID 23572135)
Tissue: Lymph
Condition: normal

Marker genes (9):
- CD44 (CD44 molecule (IN blood group)): experiment (PMID 23572135)
- PTPRC (protein tyrosine phosphatase receptor type C): reported as CD45; experiment (PMID 23572135)
- CD34 (CD34 molecule): experiment (PMID 23572135)
- CD14 (CD14 molecule): experiment (PMID 23572135)
- ENG (endoglin): experiment (PMID 23572135)
- THY1 (Thy-1 cell surface antigen): reported as CD90; experiment (PMID 23572135)
- NT5E (5'-nucleotidase ecto): reported as CD73; experiment (PMID 23572135)
- PECAM1 (platelet and endothelial cell adhesion molecule 1): reported as CD31; experiment (PMID 23572135)
- CD19 (CD19 molecule): experiment (PMID 23572135)
